Organism: Xenopus tropicalis
Source: Alliance of Genome Resources disease annotations
Evidence codes: IEA electronic annotation

Associated genes (1):
- sox2 (SRY-box 2): implicated via orthology, IEA based on SOX2 (Hsa)

Disease: syndromic microphthalmia 3
A syndromic microphthalmia characterized by clinical anophthalmia or microphthalmia, with various extraocular symptoms that has material basis in heterozygous mutation in the SOX2 gene on chromosome 3q26.33.
Identifier: DOID:0111801
Synonyms: AEG syndrome; anophthalmia/microphthalmia-esophageal atresia syndrome; anophthalmia, cinical, with associated anomalies; anophthalmia clinical with associated anomalies; anophthalmia-esophageal-genital syndrome; anophthalmia microphthalmia esophageal atresia
Parent terms: is a autosomal dominant disease; is a syndromic microphthalmia; is a esophageal atresia; is a Nervous System Malformations
